GO0032407 mutsalpha complex binding
Homo sapiens, miEAA, miRWalk GO mature

microRNAs (12):
hsa-let-7f-5p, hsa-miR-484, hsa-miR-151a-3p, hsa-miR-16-5p, hsa-miR-30a-5p, hsa-miR-96-5p, hsa-miR-324-5p, hsa-miR-15a-5p, hsa-miR-296-3p, hsa-miR-31-5p, hsa-miR-615-3p, hsa-miR-155-5p
